Organism: Homo sapiens
Source: Harmonizome dataset Pathway Commons Protein-Protein Interactions
Set type: interacting protein
Association: protein-protein associations from low-throughput or high-throughput protein-protein interaction data
Measurement: association by data aggregation

Genes (543):
ADD3, AIMP1, AIMP2, AKAP1, AKAP8, ALYREF, ANXA2, APEX1, APP, ARID1A, ARID2, ASF1A, ASPH, ATAD3A, ATP5F1A, ATP5F1C, ATP5F1D, ATP5PD, BCAS2, BCLAF1, BMI1, BMS1, BRCA1, BRD7, BTAF1,
BYSL, C19orf53, C1QBP, CABIN1, CAND1, CAPRIN1, CAVIN1, CAVIN3, CCDC59, CCDC86, CDC42, CDC5L, CDK19, CGGBP1, CHD1L, CHD7, CHD8, CHRAC1, CIRBP, CKAP4, CKAP5, CLOCK, CNBP, CNP, CPSF1,
CPSF2, CPSF6, CPSF7, CPT1A, CRCP, CSTF3, CTBP1, DAP3, DARS1, DAZAP1, DDB1, DDB2, DDOST, DDRGK1, DDX1, DDX17, DDX18, DDX21, DDX27, DDX28, DDX39B, DDX3X, DDX47, DDX5, DDX50,
DDX54, DDX56, DDX6, DHCR24, DHX15, DHX9, DKC1, DNAJC13, DNAJC9, DNTTIP1, DPY30, DUS3L, EBNA1BP2, EED, EFTUD2, EHMT1, EHMT2, EIF2S1, EIF2S3, EIF3A, EIF3C, EIF3E, ELAVL1, EMG1, EPB41L1,
EPB41L2, EPB41L5, EPRS1, ESF1, ESRRA, ESYT1, ESYT2, EWSR1, EXOSC1, EXOSC10, EXOSC2, EXOSC4, EXOSC5, EXOSC6, EXOSC7, EXOSC9, FAM120A, FAR1, FARP1, FAU, FBL, FGFBP1, FIP1L1, FMR1, FUBP1,
FUS, FXR1, G3BP1, G3BP2, GLUD1, GNL2, GNL3, GPATCH4, GRWD1, GTF2I, GTF3C1, GTF3C2, GTF3C4, GTF3C5, GTPBP10, H1-0, H1-10, H1-2, H1-4, H1-5, H2AC19, H2AC20, H2AZ1, H2BC1, H4C6,
HACD3, HADHA, HADHB, HARS2, HDAC1, HDAC2, HDLBP, HEXIM1, HMGB1, HMGB2, HMGB3, HNRNPA0, HNRNPA1, HNRNPA2B1, HNRNPA3, HNRNPAB, HNRNPC, HNRNPD, HNRNPDL, HNRNPF, HNRNPH1, HNRNPK, HNRNPL, HNRNPM, HNRNPR,
HNRNPU, HNRNPUL2, HP1BP3, HPF1, HPSE, HSPA1B, HSPA8, HSPA9, HSPB9, IARS1, IGF2BP2, IGF2BP3, ILF2, ILF3, INO80E, IQGAP1, KANSL1, KARS1, KCTD12, KHSRP, KIFC1, KLF16, KPNA1, KPNA2, KPNA3,
KPNA4, KPNB1, LAMA5, LARP1, LARP4, LARS1, LIG3, LIN28B, LLPH, LMNA, LRPPRC, LRRC59, LYAR, LYZ, MACF1, MAGT1, MARK2, MARS1, MATR3, MBD2, MCM3, MCM5, MDC1, MDM2, METTL17,
MICU2, MIDEAS, MOGS, MPG, MPHOSPH10, MRM1, MRPL12, MRPL15, MRPL18, MRPL40, MRPL41, MRPS12, MRPS14, MRPS15, MRPS17, MRPS18B, MRPS23, MRPS26, MRPS27, MRPS28, MRPS31, MRPS7, MRPS9, MSH2, MSH3,
MSH6, MTA3, MTCL3, MTDH, MTREX, MYBBP1A, NAA38, NAP1L1, NARS1, NAT10, NAV3, NCAPD3, NFATC2, NFIA, NFIC, NGEF, NIPSNAP1, NOA1, NOC2L, NOC3L, NOC4L, NOM1, NONO, NOP14, NOP16,
NOP2, NOP53, NOP56, NOP9, NPM1, NR2F1, NR2F2, NR2F6, NSUN2, NUCLEOLIN, NUDT21, NXF1, PABPC1, PABPN1, PARP1, PARP2, PCBP1, PCNA, PEG10, PES1, PKNOX1, PKP3, PLCD3, PLK1, PLRG1,
PNKP, PNO1, PNPLA6, POLB, POLE2, POLG, POLG2, POLR1A, POLR1C, POLR1D, POLR1G, POLR2A, POLR2E, POLR2H, POLR3A, POLR3B, POLR3C, POLR3D, POLR3E, POLR3F, POLR3H, POLRMT, POP1, POU5F1, PPP1R10,
PPP6R3, PRDM16, PRKDC, PRMT1, PRPF19, PRPF3, PRPF4, PRPF6, PTBP1, PTCD3, PUF60, PUM3, PUS1, QARS, RAD21, RAD50, RALA, RAN, RARS1, RBM14, RBM15, RBM19, RBM26, RBM3, RBM39,
RBM4, RBM42, RBMX, RECQL, RFC1, RFC2, RFC3, RFC4, RFC5, RPA1, RPA2, RPA3, RPL10, RPL15, RPL17, RPL18, RPL19, RPL21, RPL22, RPL23, RPL23A, RPL24, RPL26, RPL26L1, RPL27,
RPL27A, RPL3, RPL31, RPL32, RPL35, RPL36, RPL36A, RPL38, RPL4, RPL5, RPL6, RPL7A, RPL8, RPLP2, RPN1, RPS10, RPS11, RPS12, RPS13, RPS14, RPS15, RPS15A, RPS17, RPS18, RPS2,
RPS23, RPS24, RPS25, RPS26, RPS27, RPS28, RPS29, RPS3, RPS3A, RPS4X, RPS6, RPS7, RPS8, RPS9, RPSA, RRP12, RSL1D1, RTCB, RTRAF, RXRA, S100A8, SAP130, SART1, SDAD1, SERBP1,
SET, SF3B1, SF3B2, SF3B3, SFPQ, SGPL1, SIN3A, SIN3B, SIRT7, SLC1A3, SLC25A3, SLC27A2, SLC3A2, SLIRP, SLTM, SMAD3, SMAD4, SMARCAL1, SMARCB1, SMARCC2, SMARCE1, SMC1A, SMC3, SNRNP200, SNRNP70,
SNRPA1, SNRPB2, SNRPC, SNRPD1, SNRPD2, SNRPD3, SOX15, SP1, SP3, SREK1, SRP14, SRP9, SRPRB, SRSF11, SSBP1, SSR4, SUB1, SUMO1, SUMO2, SUMO3, SUZ12, SYNCRIP, SYNE1, TAF1, TAF15,
TAF3, TARDBP, TARS2, TERF2, TERF2IP, TFAM, TFAP4, TFB2M, TFCP2, TFCP2L1, TGFB1, THRAP3, THRB, THYN1, TIAL1, TJP1, TOP1, TOP2A, TOPBP1, TRIM28, TRMT112, TRMT6, TRMT61A, TSLIG3B, TSR1,
TTF2, TUBB, TUFM, U2AF2, UBA52, UBC, UBP1, UFL1, UHRF1, UHRF2, USF2, USP10, USP39, UTP14A, UTP23, UTP3, UXT, VRK1, WIZ, XRCC1, XRCC5, XRCC6, XRN2, YBX1, YBX3,
YEATS2, YY1, ZBTB33, ZBTB7A, ZBTB7B, ZC2HC1A, ZC3H4, ZC3HAV1, ZCCHC3, ZFP91, ZHX3, ZMYM1, ZMYM2, ZNF326, ZNF335, ZNF462, ZNF787, ZZZ3

Gene list: CTCF
CCCTC-binding factor (zinc finger protein). This gene is a member of the BORIS + CTCF gene family and encodes a transcriptional regulator protein with 11 highly conserved zinc finger (ZF) domains. This nuclear protein is able to use different combinations of the ZF domains to bind different DNA target sequences and proteins. Depending upon the context of the site, the protein can bind a histone acetyltransferase (HAT)-containing complex and function as a transcriptional activator or bind a histone deacetylase (HDAC)-containing complex and function as a transcriptional repressor. If the protein is bound to a transcriptional insulator element, it can block communication between enhancers and upstream promoters, thereby regulating imprinted expression. Mutations in this gene have been associated with invasive breast cancers, prostate cancers, and Wilms' tumors. Alternatively spliced transcript variants encoding different isoforms have been found for this gene. [provided by RefSeq, Jul 2010] (NCBI Entrez Gene Database, 10664)
Link: http://www.ncbi.nlm.nih.gov/gene/10664
